Compounds and their targets, Probes & Drugs
Organism: Homo sapiens

vexicitinib: JAK1 (inhibitor; biochemical pActivity 7.7); TYK2 (inhibitor; biochemical pActivity 9.09); JAK3 (inhibitor; biochemical pActivity 8.84)
ivarmacitinib: JAK1 (inhibitor; biochemical pActivity 8.7); JAK2 (biochemical pActivity 8.3)
ivarmacitinib: JAK1 (inhibitor; biochemical pActivity 8.7); JAK2 (inhibitor; biochemical pActivity 8.3)
TRICETAMIDE: JAK1 (inhibitor; drug target)
compound 13 [PMID: 35653642]: JAK2 (binding agent; biochemical pActivity 6.32; cellular pActivity 7.37)
JAK2 JH2 binder-1: JAK2 (binding agent; biochemical pActivity 6.3; cellular pActivity 7.43)
PD241679: JAK2 (biochemical pActivity 4.3); JAK1 (cellular pActivity 5.77); JAK3 (cellular pActivity 6.95)
ENVUCITINIB: JAK2 (biochemical pActivity 5.26)
PD216769: JAK2 (biochemical pActivity 5.5)
PD083206: JAK2 (biochemical pActivity 5.5); PIK3CG (cellular pActivity 6.73)
N-(4-Pyridyl)benzamide: JAK2 (biochemical pActivity 5.5); TYK2 (biochemical pActivity 5.51)
PD241411: JAK2 (biochemical pActivity 5.54); TYK2 (biochemical pActivity 6.03)
PD169580: JAK2 (biochemical pActivity 5.55); JAK1 (biochemical pActivity 5.61); JAK3 (covalent; biochemical pActivity 6.66)
PD169572: JAK2 (biochemical pActivity 5.56); JAK3 (covalent; biochemical pActivity 6.25); JAK1 (biochemical pActivity 5.82)
PD169588: JAK2 (biochemical pActivity 5.56); JAK3 (covalent; biochemical pActivity 6.9)
PD243157: JAK2 (biochemical pActivity 5.62); JAK1 (biochemical pActivity 4.48)
PD216858: JAK2 (biochemical pActivity 5.71)
PD169569: JAK2 (biochemical pActivity 5.8); JAK1 (biochemical pActivity 6.02); JAK3 (covalent; biochemical pActivity 6.95)
PD169597: JAK2 (biochemical pActivity 5.85); JAK1 (biochemical pActivity 5.94); JAK3 (covalent; biochemical pActivity 8.21; cellular pActivity 5.74)
PD134156: JAK2 (biochemical pActivity 5.96); HDAC1 (cellular pActivity 6.86); HDAC6 (cellular pActivity 8.54)
PD169579: JAK2 (biochemical pActivity 5.96); JAK3 (covalent; biochemical pActivity 7.04)
PD169584: JAK2 (biochemical pActivity 6.05); JAK3 (covalent; biochemical pActivity 6.97); JAK1 (biochemical pActivity 7.35)
JAK1-IN-8: JAK2 (biochemical pActivity 6.12); TYK2 (biochemical pActivity 6.12)
PD169577: JAK2 (biochemical pActivity 6.13); JAK3 (covalent; biochemical pActivity 6.77); JAK1 (biochemical pActivity 5.73)
PD134162: JAK2 (biochemical pActivity 6.29); HDAC1 (cellular pActivity 6.96); HDAC6 (cellular pActivity 9.85)
(3S,4S)-Tofacitinib: JAK2 (biochemical pActivity 6.57); JAK3 (biochemical pActivity 6.75; cellular pActivity 7.37)
PD242866: JAK2 (biochemical pActivity 6.58)
PD102673: JAK2 (biochemical pActivity 6.69)
YLIU-4-105-1: JAK2 (biochemical pActivity 6.72)
JAK2 inhibitor 13: JAK2 (biochemical pActivity 6.9); JAK3 (biochemical pActivity 5.53)
MF63: JAK2 (biochemical pActivity 7.0); TBXAS1 (biochemical pActivity 5.52); PTGES (inhibitor; biochemical pActivity 8.89; cellular pActivity 7.76)
PD134154: JAK2 (biochemical pActivity 7.02); HDAC1 (biochemical pActivity 6.85); HDAC6 (biochemical pActivity 8.21)
PD082222: JAK2 (biochemical pActivity 7.19)
IKK2-IN-4: JAK2 (biochemical pActivity 7.21); IKBKB (biochemical pActivity 7.89); JAK3 (biochemical pActivity 5.7)
NSC 33994: JAK2 (biochemical pActivity 7.22)
PD241829: JAK2 (biochemical pActivity 7.22); JAK1 (biochemical pActivity 7.0); TYK2 (biochemical pActivity 6.62)
PD084872: JAK2 (biochemical pActivity 7.46; cellular pActivity 6.32)
PD085262: JAK2 (biochemical pActivity 7.75)
PD134705: JAK2 (biochemical pActivity 7.75); HDAC1 (biochemical pActivity 5.96)
PD083340: JAK2 (biochemical pActivity 7.7; cellular pActivity 6.37)
